phosphoric diester hydrolase activity
Candida parapsilosis CDC317, Gene Ontology annotations

Catalysis of the hydrolysis of a phosphodiester to give a phosphomonoester and a free hydroxyl group.

Identifier: GO:0008081
Parent terms: is a phosphoric ester hydrolase activity
Child terms with annotated genes: cyclic-nucleotide phosphodiesterase activity (3); phosphodiesterase I activity (1); D-type glycerophospholipase activity (1)
Aspect: molecular function
Evidence codes: IEA electronic annotation

Genes annotated directly: enables, IEA (9):
PLC2, CPAR2_601490, PDE2, GDE1, CPAR2_102960, PHO81, PDE1, PLC1, LIG1

Further genes annotated to more specific terms (3):
APN2, CPAR2_105810, CPAR2_204810
